Organism: Xenopus tropicalis
Source: Gene Ontology annotations
Aspect: molecular function
Evidence codes: IBA biological aspect of ancestor; IEA electronic annotation; ISS sequence or structural similarity

Genes annotated directly (5):
- nop10 (NOP10 ribonucleoprotein): enables, IEA
- nop56 (NOP56 ribonucleoprotein): enables, IEA; IBA
- nop58 (NOP58 ribonucleoprotein): enables, IEA; IBA
- sde2 (SDE2 telomere maintenance homolog (S. pombe)): enables, ISS
- utp6 (UTP6 small subunit processome component): enables, IEA; IBA

Genes annotated directly: enables, IBA (7):
- rrp9 (to ribosomal RNA processing 9, U3 small nucleolar RNA binding protein)
- nudt16 (nudix hydrolase 16)
- cuta (cutA divalent cation tolerance homolog)
- bysl (bystin like)
- imp4 (IMP4, U3 small nucleolar ribonucleoprotein)
- wdr3 (WD repeat domain 3)
- imp3 (IMP3, U3 small nucleolar ribonucleoprotein)

Further genes annotated to more specific terms (9):
nhp2, LOC116408633, gar1, LOC116408634, LOC100488585, tbl3, LOC101733645, utp25, LOC116406508

GO term: snoRNA binding
Binding to a small nucleolar RNA.
Identifier: GO:0030515
Parent terms: is a RNA binding
Child terms with annotated genes: U3 snoRNA binding (8); box H/ACA snoRNA binding (2)
